Organism: Homo sapiens
Source: Rat Genome Database disease ontology annotations
Evidence codes: IAGP association of genotype and phenotype; IDA direct assay; IEP expression pattern

Genes annotated directly (18):
- BMP4 (bone morphogenetic protein 4): IEP PMID:16393252
- CCL20 (C-C motif chemokine ligand 20): IEP PMID:16454813
- CCR5 (C-C motif chemokine receptor 5): IEP PMID:23490419
- CCR6 (C-C motif chemokine receptor 6): IEP PMID:16454813
- CDKN1A (cyclin dependent kinase inhibitor 1A): IEP PMID:12076323
- DNMT1 (DNA methyltransferase 1): IEP PMID:22236544
- DNMT3B (DNA methyltransferase 3 beta): IEP PMID:22236544 | susceptibility, IAGP PMID:22236544
- FLG (filaggrin): IEP PMID:28000306
- IL18 (interleukin 18): IAGP PMID:17854431
- IL1A (interleukin 1 alpha): treatment, IEP PMID:16476030
- IL2 (interleukin 2): IDA PMID:1666936
- MIR155 (microRNA 155): IEP PMID:29276184; IEP PMID:29813046
- MIR19A (microRNA 19a): IEP PMID:29813046
- MMP2 (matrix metallopeptidase 2): IEP PMID:22554030
- TLR2 (toll like receptor 2): IEP PMID:21544941
- TLR4 (toll like receptor 4): IEP PMID:22672741
- TLR9 (toll like receptor 9): IEP PMID:22672741
- TP53 (tumor protein p53): IAGP PMID:12120703; IEP PMID:16393253

Shown not to apply (1):
- IL18 : no association, IAGP PMID:17854431

Disease: Oral Lichen Planus
Oral lesions accompanying cutaneous lichen planus or often occurring alone. The buccal mucosa, lips, gingivae, floor of the mouth, and palate are usually affected (in a descending order of frequency). Typically, oral lesions consist of radiating white or gray, velvety, threadlike lines, arranged in a reticular pattern, at the intersection of which there may be minute, white, elevated dots or streaks (Wickham's striae). (Jablonski, Illustrated Dictionary of Dentistry)
Identifier: DOID:9003036
Parent terms: is a mouth disease; is a lichen planus
